Organism: Mus musculus
Source: miEAA, TransmiR Transcription factors precursor

microRNAs (1):
- mmu-mir-101c

microRNA set: Tfcp2l1
